Organism: Homo sapiens
Source: ChEA3 tissue library, ovary
Content: genes co-expressed with the factor in samples of this tissue

Co-expressed genes (300):
RPL13P2, ARHGDIG, SULT2B1, RP11-436H11.1, KRT18P45, RP11-336N8.3, KRT18P3, KRT18P11, KRT18P49, DNAJA1P2, RPS15AP38, KRT18P40, RPL7AP4, AC018463.5, TIMCCP1, RPL10P15, RPL13AP23, RP11-219G10.1, RP11-140L24.3, KRT18P66, RP11-462L8.2, KRT18P16, KRT18P48, KRT18P19, RP11-151F5.2,
PPIAP31, RP11-346C16.4, RPS15AP24, ANXA9, RPL7AP66, SPDYE17, KRT18P46, KB-1683C8.1, RP3-323B6.1, RPL12P35, RP11-397E7.1, RP11-681N23.1, KRT18P1, TPT1P14, KRT18P10, RPS4XP11, KRT8P7, AC104843.3, RPSAP47, RP11-156F23.2, RP11-435F17.1, RP11-734J24.1, PPIAP6, RPL30P14, RP11-416L21.1,
RP11-30K9.1, PPIAP33, RPL21P4, HSPB1P1, PPIAP11, RPL30P4, TMEM238L, RP11-366M4.1, RP11-613M5.2, RP11-200A13.2, RP11-26H16.1, KRT18P38, KRT18P22, KRT8P21, RP11-267D19.2, CTD-2290P7.1, RP11-348H3.2, SLC25A6P2, RPL3P10, RPSAP49, RP3-507I15.1, RP4-612B15.2, RP11-321A17.3, RPSAP8, RPL7AP11,
NACAP5, AC004938.5, KRT18P68, KRT18P65, AC006539.2, RP11-324J13.1, AC074121.4, RPL23AP75, GAPDHP67, RP11-522B15.6, AC009362.2, RP11-84H6.1, KRT8P38, RP11-16F15.2, RPL21P116, RP11-466F5.4, RPL23AP18, AC005019.2, AC097711.1, HNRNPA1P19, RP11-319C21.1, RP1-159M24.1, NHERF1, KRT8P8, INSL3,
EEF1A1P21, AC009245.3, GATA3, PRR15L, RPSAP3, RP11-366L18.1, HSPE1P2, CTD-2192J16.15, YBX1P6, RPL7P26, RPL21P103, RP11-83M16.1, RPS4XP7, CTC-505O3.1, CRH, RP11-203F10.6, RP11-445N18.3, RP11-719K4.3, PEBP1P2, AB019441.29, RP11-546B8.5, RP11-254G11.1, RP11-400K9.1, RP11-383G10.3, IRX2-DT,
HSPD1P2, ARPC3P5, RPL21P11, RP11-129B9.1, RP5-878I13.1, RP11-230C9.1, RPS10P28, GAPDHP59, ALG3P1, PRMT5P1, HSPE1P6, ATG4AP1, RP11-626A5.2, PCDH8P1, RPS2P48, MCRIP2P1, RP11-701B6.1, PHB1P14, RP11-123C5.5, RP11-1099M24.8, RP11-68D16.1, DEFA6, RPL12P12, RPL23AP78, RP11-43A1.1,
AP000275.64, CHCHD2P5, OR7D1P, RP11-160N1.11, RP11-680G24.1, RP11-432I13.5, DAMA-236L13.19, RP4-682E18.1, MTND4P11, RPL12P27, RP11-169D4.3, ZNF971P, RPL12P36, RP11-435F13.2, RP11-116B19.2, UQCRBP1, RP11-535N6.2, RP11-807E13.2, HMGB1P12, AIFM1P1, AC104634.3, APOBEC1, GLYATL3, CH17-248H7.3, GAPDHP42,
LY6G6D, CYCSP38, FOXI1, CTA-215D11.4, RPS6P16, PHGR1, TRIM60P17, RPSAP19, RPL7AP30, AC024937.2, RP11-111F5.6, AC004004.2, PCOTH, RPL21P121, OLFM4, SUMO2P3, KRT18P18, RP11-433O3.1, APOOP4, HMGB1P9, RP1-128O3.5, HMGB1P31, DDC, TPSP2, RP5-1061H20.3,
DUSP13B, ATP5F1AP2, RPL23AP15, SSMEM1, RFKP2, PPIAL4A, RSL24D1P4, KRT18P39, RP1-138B7.4, AC009965.1, EPS8L3, PDCD5P2, OR7D4, RPL7AP65, AC004837.3, RPL30P7, RP11-112N19.2, USP9YP4, DUX4L4, UBE2V2P2, MYO1A, RP11-368M16.7, KRT8P17, NELFCD, RP11-552E4.3,
AP000281.1, PARP4P3, EEF1GP4, AC005077.5, OR5AN1, PRH1, GPA33, RP1-49C23.1, RP11-504G3.4, RP11-330L19.1, RP11-73B2.6, CMB9-14B22.1, RPL27AP, KRT18P52, EIF4E2P2, VTI1BP1, RPL5P8, VGF, SFTPC, EEF1B2P6, RP11-726G23.12, RPL35P1, PSMD6, RP11-10G12.1, RP1-273G13.2,
RPSAP53, RP11-378J18.6, CTD-2515H24.1, MTCO1P42, DUX4L28, CYP4F22, IRX2, RP1-177A13.1, DPEP1, HNRNPA1P26, AC007365.4, AC091633.2, RP13-580B18.1, RPL37P1, FAM3D, NACAP6, CYP2S1, RPSAP17, LGALS4, RPS12P18, AC013262.1, RP3-522P13.1, SFTPA1, RPL19P21, EEF1A2,
RP11-405A12.1, EIF4A2P4, PPIAP14, TCP1P1, TPT1P9, KB-226F1.4, RPS20P2, RPL7AP6, ZDHHC12, NME1-NME2, MDH2, RP11-77O7.1, RPL7P45, TMSB4Y, RPSAP66, CCT5P1, MBLAC1, RPL12P13, RP11-240E2.2, KRT18, ADCK1, LIN7A, RPS3AP5, RP11-133K1.1, AC079922.2

Transcription factor: ASCL2 (achaete-scute family bHLH transcription factor 2)
